Organism: Homo sapiens
Source: DisGeNET, curated associations
Class: Neoplastic Process

Associated genes (8):
- EWSR1 (EWS RNA binding protein 1): score 0.30; CTD; 1 papers
- HES1 (hes family bHLH transcription factor 1): score 0.30; CTD; 1 papers
- NOTCH2 (notch receptor 2): score 0.30; CTD; 1 papers
- PMS2 (PMS1 homolog 2, mismatch repair system component): score 0.30; CTD; 1 papers
- PON1 (paraoxonase 1): score 0.30; CTD; 1 papers
- PTCH1 (patched 1): score 0.30; CTD; 1 papers
- SMO (smoothened, frizzled class receptor): score 0.30; CTD; 1 papers
- HEY1 (hes related family bHLH transcription factor with YRPW motif 1): score 0.30; CTD; 1 papers

Disease: Medulloepithelioma
UMLS: C0334596
